Transcription factor: KLF5 (KLF transcription factor 5)
Species: Homo sapiens
Database: ChEA3 tissue library, liver
Content: genes co-expressed with the factor in samples of this tissue

Co-expressed genes (300):
CRYBG2, PIGS, DSG2, PKP3, BZW2, MCU, TRIM16, PGK1, PRICKLE3, SLC25A24, CDR2L, TES, ALDOA, CLDN4, PRSS8, CAPG, PGAM1, ANXA3, STYK1, ABHD17C, CDH17, RAB25, TRIM29, S100A11, PLCD3,
LGALS3, GJB3, S100A10, GSTP1, ZNF488, NECTIN4, CDK16, CDS1, CREG2, MBOAT7, PRR15L, EPS8L3, GIPC1, UBC, LRRC1, CLIC1, PTPRR, HHLA2, INAVA, BSG, RHOF, AACS, VDAC2, PLP2, GAPDH,
EGLN3, EZR, ANXA2, MISP, LRRC42, CARMIL1, FTSJ1, GCNT3, KRT19, ZDHHC3, SLCO4A1, SLC16A5, AP1M2, WDR45B, HNRNPA1P33, PRSS16, ELF4, GPR87, SLC37A1, TMED3, LPCAT4, DLG3, USH1C, ANKMY2, KCNN4,
CORO2A, EPCAM, LDHB, TSPAN3, YWHAQ, GALNT3, PKIB, ANKS6, KDF1, JUP, LIMA1, KCNK1, SLC38A1, KRT17, MKRN2OS, CDKN2B, RHOC, MSX2, MSLNL, TUFT1, TSPAN15, EPN3, SLC35F2, TPI1, KCTD1,
TOR4A, FOXE1, P3H4, CLMB, SERTAD3, SACK1B, CLDN7, BTG3, TUBB4B, C1orf116, ANXA2P2, SMS, PAM, LYPD6B, TMED4, PLEKHG6, CYB561, OVOL1, RHPN2, CD55, ADAMTSL5, RUNDC1, SACK1E, SFXN3, FA2H,
AP1S3, ROR2, SSH3, RARG, GTF2IRD1, DOK4, CDC42EP2, DYNC2I2, ITPR3, ABHD12, POF1B, PORCN, TBC1D2, TRIP10, LIMCH1, RALB, MEAK7, RNF223, CLIC5, C6orf132, SYNGR3, NETO2, FAM81A, GALNT12, TNNT1,
DDR1, NIPSNAP2, RAB11FIP1, PPARG, NAA35, C19orf33, DUSP4, TNFRSF11A, PIP5KL1, TNFRSF21, GDF15, SPINT2, SLC44A3, TLCD3A, RHNO1, LIPH, ANXA1, C12orf75, PFKM, LYPD6, FHIP1A, IMPDH1, ADGRF4, LPAR2, KIAA1549,
TNK1, VSIG1, SLC52A2, ENO1, ERO1A, ARHGEF16, JPT1, PDCD6, PRKCI, PXN, CLCN2, ATP1B3, SEMA3B, VILL, SCRN1, SDCBP2, SINHCAF, PSORS1C1, RAC1, NCBP2, OSBPL10, PKM, PFKFB2, RAP1GAP2, OTULINL,
TJP3, POTEF, CDC42EP5, RUSC1, RAET1K, PIP4K2C, CA9, EIF4A3, CTNNA1, B3GALT5, RP11-757F18.3, SH2D3A, MELTF, APLP1, MYO1E, RPL8, UGT8, CALHM3, PRR15, PLIN3, PIERCE1, CHD3, TUSC3, SCEL, HMGN1,
LEMD1, FHL2, FAHD2P1, PWWP2B, TSEN34, PPIA, SRSF9, MST1R, PAQR8, RAN, GPA33, PPP2R1A, FUT2, MB21D2, GDPD2, CCDC6, DSC2, PITPNM1, ARHGAP27, VPS35, BACE2, HDAC2, ITM2C, GOLGA2P7, KRT7,
RAB11FIP5, SLC75A1, TMEM43, ENOPH1, RNF145, PPP1R13L, RCN2, INPPL1, EIF3I, NBL1, TMEM165, CCNG2, GLB1L2, PHKA1, TNFRSF10C, LSM4, HOXC11, TM4SF1, LDAF1, MED10, ST6GALNAC1, NIPA2, CANT1, LLNLR-271C9.1, PAPSS1,
EEF1G, PPP2CA, B4GALT4, LYPD3, TACSTD2, DVL2, SMAGP, APOBEC1, CD24, LPCAT1, BTBD3, RHOV, DENR, HDAC1, DLX4, TMEM125, GRHL3, NEURL1, HOXC13, SLC35A2, BCL2L15, TMEM54, MTCH1, FAM177B, RP11-5P18.10
